Structure: ABalpaaaaa
Species: Caenorhabditis elegans
Database: Alliance of Genome Resources curated wild-type expression
Description: embryonic cell
Identifier: WBbt:0006436
Parent terms: is a embryonic cell

Genes expressed here (2):
- egl-18 (Putative transcription factor egl-18): (Nematoda Life Stage, in situ reporter) PMID:11532911
- elt-6 (Transcription factor elt-6): (Nematoda Life Stage, in situ reporter) PMID:11532911
